Organism: Rattus norvegicus
Source: Rat Genome Database disease ontology annotations
Evidence codes: ISO sequence orthology; ISS sequence or structural similarity

Genes annotated directly (11):
- Cacna1d (calcium voltage-gated channel subunit alpha1 D): ISO from CTD PMID:26831068; ISS from MouseDO
- Snta1 (syntrophin, alpha 1): ISO from ClinVar PMID:25741868
- Myh6 (myosin heavy chain 6): ISO from CTD PMID:21378987
- Mecp2 (methyl CpG binding protein 2): ISO from ClinVar PMID:32581362
- Agt (angiotensinogen): ISO PMID:22242192
- Hcn1 (hyperpolarization-activated cyclic nucleotide-gated potassium channel 1): ISS from MouseDO
- Lmna (lamin A/C): ISO from ClinVar PMID:25741868
- Ank2 (ankyrin 2): susceptibility, ISO PMID:15178757
- Pomc (proopiomelanocortin): ISO from CTD PMID:19039989
- Kcnj5 (potassium inwardly-rectifying channel, subfamily J, member 5): ISO from CTD PMID:26831068
- Scn5a (sodium voltage-gated channel alpha subunit 5): ISO from ClinVar PMID:20129283; ISS from MouseDO

Further genes annotated to more specific terms (2):
Gnb2 Hcn4

Disease: sick sinus syndrome
A condition caused by dysfunctions related to the SINOATRIAL NODE including impulse generation (CARDIAC SINUS ARREST) and impulse conduction (SINOATRIAL EXIT BLOCK). It is characterized by persistent BRADYCARDIA, chronic ATRIAL FIBRILLATION, and failure to resume sinus rhythm following CARDIOVERSION. This syndrome can be congenital or acquired, particularly after surgical correction for heart defects.
Identifier: DOID:13884
Synonyms: Sick Sinus Node Syndrome; Sinus Node Disease; Sinus Node Diseases; sinus node dysfunction; sinus node infection
Parent terms: is a sinoatrial node disease; is a syndrome; is a Sinus Arrhythmia; is a Heart Block
Child terms with annotated genes: Sick Sinus Syndrome 3 (1); Sick Sinus Syndrome 4 (1); Sick Sinus Syndrome 1, Autosomal Recessive (1); Sick Sinus Syndrome 2, Autosomal Dominant (1)
